# situs inversus

Organism: Mus musculus
Source: Mouse Genome Informatics, Mammalian Phenotype annotations of single-gene genotypes

lateral transposition or mirroring of the viscera of the thorax and abdomen, sometimes incomplete, with all organs maintaining the normal relative position with respect to each other

Genes whose perturbation gives this phenotype (47):
- Anks6 (ankyrin repeat and sterile alpha motif domain containing 6): Anks6<tm1d(KOMP)Wtsi>/Anks6<tm1d(KOMP)Wtsi> PMID:32886109
- Arl2bp (ADP-ribosylation factor-like 2 binding protein): Arl2bp<em1Visu>/Arl2bp<em1Visu> PMID:31425546
- Atmin (ATM interactor): Atmin<gpg6>/Atmin<gpg6> PMID:19235720
- Bicc1 (BicC family RNA binding protein 1): Bicc1<tm1Bdc>/Bicc1<tm1Bdc> PMID:19666828
- Cc2d2a (coiled-coil and C2 domain containing 2A): Cc2d2a<tm1Asw>/Cc2d2a<tm1Asw> PMID:24947469
- Ccdc40 (coiled-coil domain containing 40): Ccdc40<lnks>/Ccdc40<lnks> PMID:21131974
- Cfap53 (cilia and flagella associated protein 53): Cfap53<em1Cya>/Cfap53<em1Cya> PMID:34124066
- Cfc1 (cryptic, EGF-CFC family member 1): Cfc1<tm1Mms>/Cfc1<tm1Mms> PMID:10521397
- Cited2 (Cbp/p300-interacting transactivator, with Glu/Asp-rich carboxy-terminal domain, 2): Cited2<tm1Bha>/Cited2<tm1Bha> PMID:15475956
- Clxn (calaxin): Clxn<tm1.1Osb>/Clxn<tm1.1Osb> PMID:31240264
- Cntrl (centriolin): b2b1468Clo/b2b1468Clo
- Dand5 (DAN domain family member 5, BMP antagonist): Dand5<tm1Belo>/Dand5<tm1Belo> PMID:15466485
- Dll1 (delta like canonical Notch ligand 1): Dll1<m594592Hubr>/Dll1<m594592Hubr> PMID:21559415
- Dnaaf5 (dynein, axonemal assembly factor 5): Dnaaf5<em1Slb>/Dnaaf5<em1Slb> PMID:37104040
- Dnah11 (dynein, axonemal, heavy chain 11): Dnah11<iv>/Dnah11<iv>; Dnah11<tm1Ssp>/Dnah11<tm1Ssp> PMID:10556073; Dnah11<iv>/Dnah11<iv> PMID:1638728; 4 more
- Dnah5 (dynein, axonemal, heavy chain 5): Dnah5<Tg1Htz>/Dnah5<Tg1Htz> PMID:11912187; Dnah5<hlb612>/Dnah5<hlb612> PMID:18037990
- Dnai2 (dynein axonemal intermediate chain 2): Dnai2<b2b3405Clo>/Dnai2<b2b3405Clo>
- Dpcd (deleted in primary ciliary dyskinesia): Dpcd/Poll<Gt(OST280355)Lex>/Dpcd/Poll<Gt(OST280355)Lex> PMID:20080492
- Foxj1 (forkhead box J1): Foxj1<tm1Slb>/Foxj1<tm1Slb> PMID:10873152; Foxj1<tm1.1(cre/ERT2/GFP)Htg>/Foxj1<tm1.1(cre/ERT2/GFP)Htg> PMID:24550157
- Gdf1 (growth differentiation factor 1): Gdf1<tm1Sjl>/Gdf1<tm1Sjl> PMID:10700179
- gpg2: gpg2/gpg2 PMID:19235720
- gpg4: gpg4/gpg4 PMID:19235720
- H13 (histocompatibility 13): H13<tm1b(KOMP)Wtsi>/H13<tm1b(KOMP)Wtsi>
- Ift122 (intraflagellar transport 122): Mbd4/Ift122<tm1Abc>/Mbd4/Ift122<tm1Abc> PMID:19000668
- Invs (inversin): Invs<inv>/Invs<inv> PMID:15213262; Invs<inv>/Invs<inv> PMID:9664638
- Kif3a (kinesin family member 3A): Kif3a<tm1Gsn>/Kif3a<tm1Gsn> PMID:10220415
- l11Jus16: l11Jus16/l11Jus16 PMID:20511334
- Lefty1 (left right determination factor 1): Lefty1<tm1Hmd>/Lefty1<tm1Hmd> PMID:9708731
- lrm1: lrm1/lrm1 PMID:19235720
- lrm2: lrm2/lrm2 PMID:19235720
- Mbd4 (methyl-CpG binding domain protein 4): Mbd4/Ift122<tm1Abc>/Mbd4/Ift122<tm1Abc> PMID:19000668
- Megf8 (multiple EGF-like-domains 8): Megf8<hlb611>/Megf8<hlb611> PMID:34486668
- Mgat1 (mannoside acetylglucosaminyltransferase 1): Mgat1<tm1Jxm>/Mgat1<tm1Jxm> PMID:8187759
- Mgrn1 (mahogunin, ring finger 1): Mgrn1<md-nc>/Mgrn1<md-nc> PMID:17075880; Mgrn1<md-2J>/Mgrn1<md-2J> PMID:17075880
- Mks1 (MKS transition zone complex subunit 1): Mks1<tm1a(EUCOMM)Wtsi>/Mks1<tm1a(EUCOMM)Wtsi> PMID:23454480
- Mosmo (modulator of smoothened): Mosmo<em1Rroh>/Mosmo<em1Rroh> PMID:34486668
- mp97: mp97H/mp97H PMID:27534441
- Nme7 (NME/NM23 family member 7): Nme7<Gt(OST31116)Lex>/Nme7<Gt(OST31116)Lex> PMID:20080492
- Odad3 (outer dynein arm docking complex subunit 3): Odad3<tm1b(EUCOMM)Hmgu>/Odad3<tm1b(EUCOMM)Hmgu> PMID:31383820
- Pierce1 (piercer of microtubule wall 1): Pierce1<tm2b(EUCOMM)Wtsi>/Pierce1<tm2b(EUCOMM)Wtsi> PMID:34715025
- Pitx2 (paired-like homeodomain transcription factor 2): Pitx2<tm3.1Jfm>/Pitx2<tm3.1Jfm> PMID:15475956
- Pkd1l1 (polycystic kidney disease 1 like 1): Pkd1l1<tm1Lex>/Pkd1l1<tm1Lex> PMID:20080492
- Pkd2 (polycystin 2, transient receptor potential cation channel): Pkd2<tm1Dwo>/Pkd2<tm1Dwo> PMID:12062060; Pkd2<lrm4>/Pkd2<lrm4> PMID:19235720
- Rfx3 (regulatory factor X, 3 (influences HLA class II expression)): Rfx3<tm1.1Wrth>/Rfx3<tm1.1Wrth> PMID:15121860; Rfx3<tm2.1Wrth>/Rfx3<tm2.1Wrth> PMID:15121860
- Tgif1 (TGFB-induced factor homeobox 1): Tgif1<tm1Pah>/Tgif1<tm1Pah> PMID:16705179
- Zic3 (zinc finger protein of the cerebellum 3): Zic3<tm1Bca>/Y PMID:23184148; Zic3<tm1Bca>/Zic3<tm1Bca> PMID:23184148
- Zmynd10 (zinc finger, MYND domain containing 10): Zmynd10<tm1(KOMP)Wtsi>/Zmynd10<tm1(KOMP)Wtsi> PMID:29601588

Further genes annotated to more specific terms (26):
Ccdc39, Ap1b1, Tmem67, Dctn5, b2b1929Clo, b2b1456Clo, Drc1, Enkur, Cfap45, b2b2059Clo, Foxh1, Dnaaf4, b2b1291Clo, b2b1436Clo, b2b2350Clo, Drc4, Odad2, Daw1, Dnai1, Pskh1, Nek8, Dnaaf2, Dnaaf3, b2b227Clo, b2b1519Clo,
Ciroz

Identifier: MP:0002766
Synonyms: situs inversus viscerum; visceral inversion
Parent terms: is a heterotaxia
Child terms with annotated genes: situs inversus totalis (30); situs inversus with levocardia (8)
